# MAP kinase phosphatase activity

Organism: Gallus gallus
Source: Gene Ontology annotations
Aspect: molecular function
Evidence codes: IBA biological aspect of ancestor; IEA electronic annotation

Catalysis of the reaction: a phosphorylated MAP kinase + H2O = a MAP kinase + phosphate.

Genes annotated directly (2):
- DUSP29 (dual specificity phosphatase 29): enables, IBA; IEA
- DUSP10 (dual specificity phosphatase 10): enables, IEA

Genes annotated directly: enables, IBA (6):
DUSP13, DUSP26, DUSP27, DUSP3, LOC100857573, LOC423731

Further genes annotated to more specific terms (11):
- DUSP4 (dual specificity phosphatase 4)
- DUSP16 (dual specificity phosphatase 16)
- DUSP28 (dual specificity phosphatase 28)
- DUSP1 (dual specificity phosphatase 1)
- PPA1 (inorganic pyrophosphatase 1)
- DUSP5 (dual specificity phosphatase 5)
- DUSP8 (dual specificity phosphatase 8)
- DUSP14 (dual specificity phosphatase 14)
- DUSP6 (dual specificity phosphatase 6)
- DUSP21 (dual specificity phosphatase 21)
- DUSP7 (dual specificity phosphatase 7)

Identifier: GO:0033549
Synonyms: MAPK phosphatase activity
Parent terms: is a phosphoprotein phosphatase activity
Child terms with annotated genes: MAP kinase tyrosine/serine/threonine phosphatase activity (11); MAP kinase tyrosine phosphatase activity (3); MAP kinase serine/threonine phosphatase activity (2)
